Ubiquitin-associated/translation elongation factor EF1B, N-terminal, eukaryote
Homo sapiens, Harmonizome dataset InterPro Predicted Protein Domain Annotations

Link: https://www.ebi.ac.uk/interpro/entry/IPR015940
Set type: protein domain
Association: protein-protein domain associations by sequence similarity to domain signatures
Measurement: association by computational motif search

Genes (42):
UBL7 UBQLN4 MARK2 UBAP2L SQSTM1 UBQLN1 UBXN1 DHX57 CBLB NUB1 SNRK RNF31 UBQLN2 DDI2 LATS1 TNRC6C VPS13D UBASH3A MARK4 USP5 TDRD3 SIK3 UBE2K UBASH3B BRSK1
SIK2 MARK1 UBAC1 RAD23A LOC102724428 UBAC2 NBR1 MARK3 RAD23B USP13 LATS2 USP24 UBAP1 UBQLN3 CBL HUWE1 UBAP2
